Disease: X-linked intellectual disability-hypotonic facies syndrome-1
Species: Rattus norvegicus
Database: Rat Genome Database disease ontology annotations
Description: A syndromic X-linked intellectual disability that is characterized primarily by severely impaired intellectual development, dysmorphic facies, and a highly skewed X-inactivation pattern in carrier women and that has material basis in mutation in the ATRX gene on chromosome Xq13. This now comprises several syndromes previously reported separately, including Carpenter-Waziri syndrome, Holmes-Gang syndrome, and Smith-Fineman-Myers syndrome.
Identifier: DOID:0080982
Synonyms: Carpenter-Waziri syndrome; Chudley-Lowry-Hoar syndrome; Chudley-Lowry syndrome; Chudley mental retardation syndrome; Chudley syndrome 1; Holmes-Gang syndrome
Parent terms: is a syndromic X-linked intellectual disability; is a hypogonadism; is a Growth Disorders; is a Deafness
Evidence codes: ISO sequence orthology

Genes annotated directly (2):
- Huwe1 (HECT, UBA and WWE domain containing E3 ubiquitin protein ligase 1): ISO from ClinVar PMID:25741868
- Atrx (ATRX, chromatin remodeler): ISO from CTD; ISO from OMIM; ISO from ClinVar PMID:10632111; 3 more
